Organism: Homo sapiens
Source: ChEA3 tissue library, liver
Content: genes co-expressed with the factor in samples of this tissue

Co-expressed genes (300):
CIZ1, U2AF2, JADE2, SAMD4B, CSNK1D, HMGXB3, BAZ2A, ZNF707, PTBP1, DVL3, CNOT3, TRIM28, NDOR1, HNRNPUL1, SNRNP200, DDX23, RAB35, ARHGAP39, CHD3, DIDO1, ELF4, PACS1, GSK3A, SAFB, ATXN2L,
MTA1, PHC1P1, INPPL1, MAU2, NOP2, GMEB2, FBXO41, KLHL17, UBA1, SRRT, HDAC7, HNRNPM, MINK1, DAZAP1, MED12, ACIN1, BRPF1, CAD, PRRC2A, SNAPC4, ARFGAP1, ZNF142, GPATCH8, RCC2, SIN3B,
STX16, TBC1D10B, DDX51, ATP13A1, PXN, SEC24C, TCOF1, QRICH1, CCAR2, DGKZ, DTX3, KHSRP, SETD1A, GNAS, UBAP2L, ANKRD52, CDK16, GATAD2A, PRRC2B, TULP3, ZNF335, PPP6R1, GDI1, GCN1, SUPT5H,
SF3B2, ZMYND19, RABL6, RNF44, OTUD5, NCOA5, CASC3, TNPO2, FGD1, DDX11, NCOR2, MAST2, PIP5K1C, NUP188, SF1, PLXNA3, NPLOC4, UPF1, MAML1, ATN1, FCHSD1, ZSWIM4, SMPD4, PHC1, GGA3,
RAVER1, MED15, SETD1B, ZBTB4, HCFC1, ATXN7L3, VPS39, SBF1, KDM5C, RBM15B, PITPNM1, NLGN3, WBP11, RAI1, MED22, HNRNPD, CACTIN, RBM10, SLC38A1, MED24, PRPF8, ADCY6, FAM156A, DDX42, FUS,
FBRS, PTPN23, SPINDOC, SYNGAP1, PIGG, TFE3, PCNX3, NUP214, RPL8, TAF4, DHX38, TPD52L2, PPP1R26, CPSF1, PKN3, DCAF15, ZNF783, SMARCC1, TRIM11, ATF6B, CCDC102A, CSNK1G2, SF3A1, PHF19, CHTF18,
MYO19, GOLGA2, BAG6, ILF3, EHMT2, EWSR1, MAP3K10, TSSK5P, CHERP, NELFB, STIP1, SUGP2, CABLES2, SETD5, ANKLE2, SART3, NAA40, NACC1, HNRNPA0, SCAF1, CCDC97, GPR107, LARP1, ANAPC2, MACROH2A1,
GTF2IRD1, SENP3, ABL1, SH3GLB2, RAPGEF1, POLR2A, LSM14B, DENND4B, ERCC3, SAP130, XRCC3, LPCAT1, PLXNA1, SMG7, SYMPK, PRKD2, CXXC1, INPP5E, SCRIB, CDR2L, CCDC93, AKAP17A, LZTR1, BTN2A1, DVL2,
FSCN2, CDC25B, WDR6, TAF6, ZMIZ2, ARF3, ZNF579, HNRNPL, LEMD2, RPL28, CBX1, FOXM1, CACNB1, DUSP8P5, GRIN2D, PPP1R37, FTSJ3, COLGALT1, ATAD3B, ZNF740, NLGN2, PLEC, ZNF213, GAK, GGA1,
PPP2R3B, XAB2, TRIP10, KHDRBS1, PELP1, CNTROB, AKAP8, ULK1, USP5, TAOK2, QSOX2, MYO9B, YTHDF1, FOXJ3, ANKS6, MYBBP1A, CRTC1, FBF1, TMEM201, CAPN15, NONO, SMARCA4, TCERG1, DHX37, CTDNEP1,
PIP5K1A, TRAF2, SH3GL1, RAP1GAP2, FNDC10, CHD8, PKN1, ZNF282, NISCH, CAMSAP1, LZTS2, DIP2A, CACNB3, UBE2Z, AP5Z1, DHX30, LIMK1, IGF1R, GRIPAP1, MAP2K2, PRPF19, DBF4B, CTB-50L17.10, EIF4G1, YBX3,
PSMC3IP, LAS1L, NCOA6, WDR55, SF3A2, EEF1G, TWNK, DCTN1, BCORL1, YKT6, PRDM4, NSUN2, UNK, PACS2, TRERF1, ADCY3, DNMT1, BCL9, KCND1, GTF3C1, GNG13, ZER1, STRN4, MED25, TP53BP1

Transcription factor: ZNF384 (zinc finger protein 384)
